MYL12A (Homo sapiens): relations recorded in MSigDB transcription factor motif sets

MYL12A has its expression controlled by ELK1; MYC; NRF1; SRF; TEAD1.